Set: cell-cell adhesion mediated by cadherin
Species: Danio rerio
Database: FishEnrichr library Phenotype GeneRIF
Set type: genes linked to the term through PubMed papers that mention both

Genes (9):
- cdh1 (cadherin 1, type 1, E-cadherin (epithelial))
- cdh2 (cadherin 2, type 1, N-cadherin (neuronal))
- flot1a (flotillin 1a)
- flot2a (flotillin 2a)
- pcdh19 (protocadherin 19)
- vcla (vinculin a)
- vclb (vinculin b)
- zeb1a (zinc finger E-box binding homeobox 1a)
- zeb1b (zinc finger E-box binding homeobox 1b)
